Organism: Homo sapiens
Source: Probes & Drugs

Targets (9):
- BCR (BCR activator of RhoGEF and GTPase): inhibitor; biochemical pActivity 8.92; drug target
- ADORA3 (adenosine A3 receptor): biochemical pActivity 6.01
- PTGS1 (prostaglandin-endoperoxide synthase 1): biochemical pActivity 4.58
- PDGFRB (platelet derived growth factor receptor beta): inhibitor
- CHRNA4 (cholinergic receptor nicotinic alpha 4 subunit): biochemical pActivity 4.57
- PDE3A (phosphodiesterase 3A): biochemical pActivity 4.52
- KDR (kinase insert domain receptor): biochemical pActivity 5.81
- NR1I2 (nuclear receptor subfamily 1 group I member 2): biochemical pActivity 5.06
- ABL1 (ABL proto-oncogene 1, non-receptor tyrosine kinase): inhibitor; biochemical pActivity 8.92; drug target

Compound: radotinib
